Organism: Homo sapiens
Source: Enrichr library PFOCR Pathways 2023
Set type: genes read from a pathway figure of a published paper
Resource: https://pfocr.wikipathways.org/

Genes (17):
- TPR (translocated promoter region, nuclear basket protein)
- AXIN2 (axin 2)
- CRK (CRK proto-oncogene, adaptor protein)
- GAB1 (GRB2 associated binding protein 1)
- TAB1 (TGF-beta activated kinase 1 (MAP3K7) binding protein 1)
- MAG (myelin associated glycoprotein)
- NUMB (NUMB endocytic adaptor protein)
- MET (MET proto-oncogene, receptor tyrosine kinase)
- WIF1 (Wnt inhibitory factor 1)
- MAK (male germ cell associated kinase)
- BCL9 (BCL9 transcription coactivator)
- APP (amyloid beta precursor protein)
- GRB2 (growth factor receptor bound protein 2)
- SFRP1 (secreted frizzled related protein 1)
- APC (APC regulator of Wnt signaling pathway)
- SMAD4 (SMAD family member 4)
- MAPKAPK2 (MAPK activated protein kinase 2)

Set: PMC3798767 F5
Study: PMC3798767
